Organism: Mus musculus
Source: Alliance of Genome Resources disease annotations
Evidence codes: IEA electronic annotation

Associated genes (1):
- Ldha (lactate dehydrogenase A): implicated via orthology, IEA based on LDHA (Hsa)

Disease: glycogen storage disease XI
A glycogen storage disease that has material basis in homozygous mutation in the LDHA gene, which encodes lactate dehydrogenase, on chromosome 11p15.
Identifier: DOID:0061286
Synonyms: glycogenosis type XI; GLYCOGEN STORAGE DISEASE DUE TO LACTATE DEHYDROGENASE M-SUBUNIT DEFICIENCY; GSD11; GSD XI; lactate dehydrogenase A deficiency; lactate dehydrogenase deficiency type A
Parent terms: is a autosomal recessive disease; is a glycogen storage disease
